Organism: Homo sapiens
Source: miEAA, NPInter mature

microRNAs (13):
hsa-miR-495-3p, hsa-miR-1283, hsa-miR-455-3p, hsa-miR-181b-3p, hsa-miR-214-3p, hsa-miR-761, hsa-miR-136-3p, hsa-miR-138-2-3p, hsa-miR-147a, hsa-miR-5688, hsa-miR-224-5p, hsa-miR-644a, hsa-miR-362-5p

microRNA set: ZXDC
